# Mon1-Ccz1 complex

Organism: Mus musculus
Source: Gene Ontology annotations
Aspect: cellular component
Evidence codes: IBA biological aspect of ancestor; IEA electronic annotation; ISO sequence orthology; ISS sequence or structural similarity

A protein complex that functions as a guanine nucleotide exchange factor (GEF) and converts Rab-GDP to Rab-GTP. In S. cerevisiae, this complex consists of at least Mon1 and Ccz1, and serves as a GEF for the Rab Ypt7p.

Genes annotated directly (4):
- Ccz1 (CCZ1 vacuolar protein trafficking and biogenesis associated): part of, IEA; ISS; IBA; ISO
- Mon1a (MON1 homolog A, secretory traffciking associated): part of, ISS; IBA; ISO
- Mon1b (MON1 homolog B, secretory traffciking associated): part of, ISS; IBA; IEA; ISO
- Rmc1 (regulator of MON1-CCZ1): part of, IEA; ISS; IBA; ISO

Identifier: GO:0035658
Parent terms: is a guanyl-nucleotide exchange factor complex; part of late endosome
